Organism: Caenorhabditis elegans
Source: WormBase phenotype annotations

Genes whose perturbation gives this phenotype (21):
- algn-11 (GDP-Man:Man(3)GlcNAc(2)-PP-Dol alpha-1,2-mannosyltransferase): (RNAi) WBPaper00038455
- arl-8 (ADP-ribosylation factor-like protein 8B): (allele) WBPaper00036285
- catp-5 (Cation-transporting ATPase;Cation-transporting ATPase catp-5): (RNAi) WBPaper00055932
- catp-6 (Cation-transporting ATPase 13A3;Cation-transporting P-type ATPase N-terminal domain-containing protein;putative cation-transporting ATPase catp-6): (RNAi) WBPaper00055932
- cpl-1 (Cathepsin L-like): (allele) WBPaper00045278
- eco-1 (N-acetyltransferase ESCO2): (RNAi) WBPaper00038455
- F08F8.10 (Nuclear transcription factor Y subunit): (RNAi) WBPaper00038455
- F08F8.7 (Ribulose-phosphate 3-epimerase): (RNAi) WBPaper00038455
- F08F8.9 (uncharacterized protein): (RNAi) WBPaper00038455
- gos-28 (Golgi SNAP receptor complex member 1): (RNAi) WBPaper00038455
- icd-1 (Transcription factor BTF3 homolog): (RNAi) WBPaper00041512
- pfut-1 (GDP-fucose protein O-fucosyltransferase 1): (RNAi) WBPaper00038455
- sand-1 (Vacuolar fusion protein MON1 homolog): (allele) WBPaper00045828
- scav-3 (Sensory neuron membrane protein 2): (allele) WBPaper00050406
- sorf-1 (Suppressor of organelle fusion 1): (allele) WBPaper00049116
- sorf-2 (Suppressor of organelle fusion 2): (allele) WBPaper00049116
- spp-10 (Saposin B-type domain-containing protein): (allele) WBPaper00066674
- syx-6 (Putative syntaxin 6): (RNAi) WBPaper00038455
- tat-5 (Phospholipid-transporting ATPase;putative phospholipid-transporting ATPase tat-5): (RNAi) WBPaper00040428
- use-1 (Vesicle transport protein USE1): (RNAi) WBPaper00038455
- ykt-6 (synaptobrevin family protein): (RNAi) WBPaper00038455

Phenotype: lysosome morphology variant
Any variation in the form or composition of membrane bound organelles, known as lysosomes, that have an acidic interior and generally act to digest components of the cell, compared to control.
Identifier: WBPhenotype:0002097
Parent terms: is a cell component morphology variant
